GO term: succinate transmembrane transport
Species: Bos taurus
Database: Gene Ontology annotations
Description: The process in which succinate is transported across a membrane.
Identifier: GO:0071422
Synonyms: succinate membrane transport; transmembrane succinate transport
Parent terms: is a succinate transport; is a carboxylic acid transmembrane transport
Aspect: biological process
Evidence codes: IEA electronic annotation; ISS sequence or structural similarity

Genes annotated directly (4):
- SLC13A2 (solute carrier family 13 member 2): involved in, IEA
- SLC25A1 (solute carrier family 25 member 1): involved in, IEA
- SLC13A5 (solute carrier family 13 member 5): involved in, IEA
- SLC16A1 (solute carrier family 16 member 1): involved in, ISS
